Mammary Neoplasms, Experimental
Homo sapiens, Comparative Toxicogenomics Database

Identifier: MESH:D008325

Therapeutic target genes (9):
- ABCB1B: PMID 14633655
- ABCG2 (ATP binding cassette subfamily G member 2 (JR blood group)): PMID 22767648
- AFP (alpha fetoprotein): PMID 16322315
- HMOX1 (heme oxygenase 1): PMID 16319139
- OXT (oxytocin/neurophysin I prepropeptide): PMID 15089975, 8647655
- PTK2 (protein tyrosine kinase 2): PMID 24809783
- SPP1 (secreted phosphoprotein 1): PMID 15318939
- TNFSF10 (TNF superfamily member 10): PMID 21252285
- XIAP (X-linked inhibitor of apoptosis): PMID 12766084

Marker or mechanism genes (154):
- ACSL1: PMID 16316942
- ACTB: PMID 16316942
- ACTG1: PMID 16316942
- ACTN4: PMID 12376462
- ADCY5: PMID 12376462
- AGTR1: PMID 8389152
- AGTR2: PMID 8389152
- ALCAM (activated leukocyte cell adhesion molecule): PMID 16316942
- ANXA1: PMID 12376462, 16316942
- ANXA4: PMID 16316942
- AQP1: PMID 12376462
- ATP5IF1: PMID 12376462, 16316942
- AURKA (aurora kinase A): PMID 12124350
- BASP1 (brain abundant membrane attached signal protein 1): PMID 12376462
- BGN: PMID 35234341
- BRCA1: PMID 12203372, 22767648
- CAPZB: PMID 16316942
- CASK: PMID 12376462
- CCND1: PMID 12376462, 14522882, 16316942
- CCNH: PMID 12606953
- CD44: PMID 21283680
- CDC42: PMID 16316942
- CDH1: PMID 16316942
- CDK4 (cyclin dependent kinase 4): PMID 12376462, 14522882, 25221644
- CDK6: PMID 25221644
- CDKL2: PMID 25333262
- CDS1: PMID 16316942
- CNN3: PMID 12376462
- COL5A1: PMID 12376462
- CSN2: PMID 16316942, 9879772
- CSN3: PMID 16316942
- DBI: PMID 12376462
- DDR1: PMID 21283680
- DES: PMID 12376462
- DUSP6: PMID 16316942
- EEF1A1 (eukaryotic translation elongation factor 1 alpha 1): PMID 12376462
- EFEMP1: PMID 12376462
- EGFR: PMID 2523869, 8603490
- EIF5A: PMID 16316942
- ENO1: PMID 12376462
- EPCAM: PMID 16316942
- EPHX1: PMID 12376462
- ERBB2: PMID 25221644, 8603490
- ESR1: PMID 15637090
- ESR2: PMID 15637090
- EZR: PMID 12376462
- FABP4: PMID 16316942
- FN1: PMID 12376462
- FURIN: PMID 12376462, 16316942
- G0S2: PMID 16316942
- GATA3 (GATA binding protein 3): PMID 16316942
- GATM: PMID 16316942
- GDA: PMID 12376462
- GGT1: PMID 12376462
- GH: PMID 15528971
- GH1: PMID 12082019, 17584969
- GLYCAM1: PMID 16316942
- GNAI2: PMID 16316942
- GSS: PMID 12376462
- H3-3B (H3.3 histone B): PMID 16316942
- HBA1: PMID 12376462
- HNRNPA1: PMID 16316942
- HNRNPAB: PMID 15538050
- HRAS: PMID 11376698, 8185828
- ID1: PMID 21283680
- ID3: PMID 12376462
- ID4: PMID 14633621
- IGF1: PMID 15217511, 15528971, 17584969
- IL10: PMID 14999141
- IL6ST: PMID 12606953
- INSIG1 (insulin induced gene 1): PMID 12376462
- KITLG: PMID 16316942
- KRT5: PMID 12376462
- KRT71: PMID 16316942
- LGALS7: PMID 16316942
- LIN7A: PMID 12376462
- LNPEP: PMID 16619500
- LPL: PMID 12376462
- LSR: PMID 12376462, 16316942
- MAP2K7: PMID 21317887
- MDH2: PMID 12376462
- MGP: PMID 12376462, 16316942
- MIF: PMID 12376462
- MMP2 (matrix metallopeptidase 2): PMID 28574600
- MMP9 (matrix metallopeptidase 9): PMID 21283680
- MPZL1 (myelin protein zero like 1): PMID 16316942
- MRC2 (mannose receptor C-type 2): PMID 16316942
- MT-CO1: PMID 12376462
- NCOA1 (nuclear receptor coactivator 1): PMID 21080969
- NSMF: PMID 12376462
- PADI4: PMID 12376462
- PDGFA: PMID 12376462, 16316942
- PEBP1: PMID 12376462
- PGAM1: PMID 16316942
- PGR: PMID 15637090
- PHB1: PMID 12376462
- PIK3R1: PMID 12606953
- PKM: PMID 16316942
- PLK2: PMID 12376462
- PPARA: PMID 11137312
- PRDX2: PMID 16316942
- PRL: PMID 16316942
- PRLR: PMID 16316942
- PSMA4: PMID 16316942
- PSME1: PMID 16316942
- PTBP1: PMID 12376462
- PTGER1: PMID 11751431
- PTN: PMID 16316942
- RAN: PMID 12376462, 16316942
- RASA1 (RAS p21 protein activator 1): PMID 12606953
- RASGRF2 (Ras protein specific guanine nucleotide releasing factor 2): PMID 12606953
- RB1: PMID 14522882
- RBP1: PMID 12376462
- RBP4: PMID 16316942
- RCN1: PMID 16316942
- RNPEP: PMID 16619500
- RPL3: PMID 16316942
- RPL6 (ribosomal protein L6): PMID 12376462
- RPS14: PMID 16316942
- S100A6: PMID 16316942
- S1PR1: PMID 12376462
- SCARB1 (scavenger receptor class B member 1): PMID 12376462
- SCD: PMID 12376462, 16316942
- SELENOP: PMID 12376462, 16316942
- SGK1: PMID 16316942
- SLC12A2: PMID 12376462
- SLC25A10 (solute carrier family 25 member 10): PMID 12376462
- SNCG: PMID 16316942
- SNRPD3: PMID 16316942
- SOD2: PMID 23964924
- SOX9: PMID 16316942
- SPINT2 (serine peptidase inhibitor, Kunitz type 2): PMID 16316942
- SRSF2: PMID 16316942
- STAT3: PMID 16316942
- STAT5A: PMID 12376462, 15609129, 16316942
- STMN1 (stathmin 1): PMID 12376462
- TF: PMID 16316942, 9879772
- TFF1: PMID 21283680
- TGFA: PMID 8603490
- THRSP: PMID 16316942
- TKT: PMID 12376462
- TLE4: PMID 12376462
- TP53: PMID 24809783
- TPM3: PMID 12376462, 16316942
- TRPS1: PMID 16316942
- TSC22D1: PMID 16316942
- TUBB2B: PMID 12376462
- UBE2I: PMID 16316942
- UCP2 (uncoupling protein 2): PMID 16316942
- VAMP8 (vesicle associated membrane protein 8): PMID 16316942
- WAP: PMID 16316942
- XDH (xanthine dehydrogenase): PMID 12376462
- XRCC3: PMID 21283680
- YWHAZ: PMID 12376462
